Compound: Quinidine barbiturate
Species: Homo sapiens
Database: Probes & Drugs

Targets (5):
- KCNK1 (potassium two pore domain channel subfamily K member 1): inhibitor
- GRIA2 (glutamate ionotropic receptor AMPA type subunit 2): antagonist
- SCN5A (sodium voltage-gated channel alpha subunit 5): inhibitor
- GABRA2 (gamma-aminobutyric acid type A receptor subunit alpha2): potentiator
- GABRA1 (gamma-aminobutyric acid type A receptor subunit alpha1): potentiator
